MPO Gene-Phenotype Associations
Organism: Mus musculus (genes given as human orthologs)
Source: Harmonizome
observed phenotypes of transgenic mice collected from mouse phenotyping studies

## abnormal intestinal secretion
any anomaly in the quantity or rate of any substance transported from intestinal cells into the lumen of the intestine (Mammalian Phenotype Ontology, MP_0008864)
Genes: GUCA2B, JCHAIN

## impaired mammary gland growth during pregnancy
defect in the extensive and rapid branching of the mammary ducts, expansion of mammary epithelium in the stroma between the ducts with or without abnormalities in nipple maturation in preparation for lactation (Mammalian Phenotype Ontology, MP_0012075)
Genes: ANPEP, LBH

## disorganized inner root sheath cells
disorganization of the epithelial cells that resides in the inner root sheath of the hair follicle (Mammalian Phenotype Ontology, MP_0000387)
Genes: SP6

## enlarged prostate gland anterior lobe
increased size of the rodent prostate lobe that appears as a thin tubular structure, attached to the lesser curvature of the paired seminal vesicles (Mammalian Phenotype Ontology, MP_0009738)
Genes: AKAP12

## absent craniofacial bones
missing skeletal elements comprising the cranium and face (Mammalian Phenotype Ontology, MP_0000073)
Genes: LMO4

## increased macrophage cytokine production
greater production of macrophage-derived cytokine(s) due to biosynthesis or secretion following a cellular stimulus, resulting in an increase in its intracellular or extracellular levels (Mammalian Phenotype Ontology, MP_0011078)
Genes: ATG16L1, FOS, NFIL3, RC3H2

## increased circulating creatine level
increase in the amount per unit of blood of an amino acid that is found in muscle tissue of vertebrates as phosphocreatine and supplies energy for muscle contraction when metabolized (Mammalian Phenotype Ontology, MP_0010064)
Genes: STAT6

## abnormal t cell receptor beta chain v(d)j recombination
any anomaly in the process by which V, D, and J segments of the T cell receptor beta chain are recombined (Mammalian Phenotype Ontology, MP_0008758)
Genes: BCL11B, DCLRE1C, LIG4, MYC, PRKDC, RAG1

## enlarged hair follicles
increased size of the epidermal invaginations from which the hair shaft develops (Mammalian Phenotype Ontology, MP_0000381)
Genes: CUX1, DSG4, ERCC2, SCD

## abnormal mismatch repair
any functional anomaly in the system that promotes genomic fidelity by repairing base-base mismatches, insertion-deletion loops and heterologies generated during DNA replication and recombination (Mammalian Phenotype Ontology, MP_0009797)
Genes: EXO1, MSH2, MSH3, PMS2, TDG

## plush coat
coat has a thick, velvet-like appearance (Mammalian Phenotype Ontology, MP_0008899)
Genes: EGFR, KRT25

## increased uterus leiomyoma incidence
greater than the expected number of a benign tumor derived from smooth (nonstriated) muscle of the uterus, occurring in a specific population in a given time period (Mammalian Phenotype Ontology, MP_0003570)
Genes: HTATIP2, RINT1, TSC1

## ectopic hippocampus pyramidal cells
the hippocampus pyramidal cell body resides in places other than the pyramidal cell layer of the hippocampus (Mammalian Phenotype Ontology, MP_0010011)
Genes: APC2, CTNNA2, FYN, KCNJ6, LYST

## increased urine antidiuretic hormone level
an increased amount of antidiuretic hormone in the urine compared to the normal state (Mammalian Phenotype Ontology, MP_0011543)
Genes: AGT, SIRT1

## increased ear pigmentation
visually detectable excess of pigment present in the outer ear (Mammalian Phenotype Ontology, MP_0011278)
Genes: CBL, GNA11, GNAQ, KRT2, RPL27A

## increased skeletal muscle fiber number
increased number of the skeletal muscle fibers, the large multinucleated cells that make up the skeletal muscles (Mammalian Phenotype Ontology, MP_0009405)
Genes: MSTN, PPP3CB

## short perineum
reduced length of the area between the genital organs and the anus that lies beneath the pelvic diaphragm (Mammalian Phenotype Ontology, MP_0003550)
Genes: AR, FOXP3, GATA5, HOXA10, HOXA13

## abnormal foreskin morphology
any structural anomaly of the loose fold of skin that covers the penis (Mammalian Phenotype Ontology, MP_0003553)
Genes: FKBP4

## increased interleukin-9 secretion
increase in the production or release of a multifunctional cytokine secreted by primarily by activated TH2 cells that may play a role as a regulator of allergic inflammation, and has been shown to enhance the growth and differentiation of mast cells, and can act on a variety of other immune cells (Mammalian Phenotype Ontology, MP_0008711)
Genes: CISH, FBN1, MEFV

## abnormal circulating interleukin-16 level
anomaly in the amount in the blood of a cytokine produced by activated T-cells that stimulates the migration of CD4-positive lymphocytes and monocytes (Mammalian Phenotype Ontology, MP_0008631)
Genes: SLAMF6

## abnormal circulating factor ix level
Genes: MGAT4B

## oviduct hypoplasia
Genes: WNT9B

## abnormal ovary development
abnormal morphogenesis of the ovarian follicle for the production of female germ cells or the endocrine cells for the production of estrogen and progesterone (Mammalian Phenotype Ontology, MP_0003582)
Genes: CPEB1, MKS1, PSMC3IP, RSPO1, TMPRSS6, WNT4

## arched palate
abnormally concaved shape to the roof of the oral cavity (Mammalian Phenotype Ontology, MP_0003761)
Genes: TRPS1

## increased compact bone mass
greater than normal total amount of compact bone tissue contained in the skeleton (Mammalian Phenotype Ontology, MP_0010961)
Genes: GAB2, GSK3B, NFE2, NOS2

## abnormal retrotrapezoid nucleus morphology
any structural anomaly in the loose collection of neurons that reside in the rostral medulla close to the medullary surface, ventral and immediately caudal of nVII, that are crucial for CO2 sensing in the brain (Mammalian Phenotype Ontology, MP_0011406)
Genes: PHOX2B

## absent type i pneumocytes
absence of the flattened, branched squamous cells that covers more than 98 percent of the alveolar surface, and have thin (50-100 nm) cytoplasmic extensions to form the air-blood barrier essential for normal gas exchange (Mammalian Phenotype Ontology, MP_0010817)
Genes: ABCA3, PTHLH

## increased amacrine cell number
increase in the number of one of the three types of interneurons found in the inner nuclear layer of the mature retina (Mammalian Phenotype Ontology, MP_0008105)
Genes: ATOH7, BARHL2, CDKN1B, DSCAML1, POU4F2

## abnormal scapular spine morphology
any structural anomaly of the triangular ridge on the dorsal aspect of the scapula which separates the supra- from the infraspinatous fossa and where the trapezius and deltoid muscles are attached (Mammalian Phenotype Ontology, MP_0004347)
Genes: NABP2, PAX1, SOX9, TBX15

## absent fourth pharyngeal arch
absence of the structure of the fourth arch which contributes to development of the cartilage of the larynx, laryngeal, pharyngeal, and soft palate muscles, superior parathyroid gland, and C-cells of the thymus (Mammalian Phenotype Ontology, MP_0010643)
Genes: ALDH1A2, RDH10

